TEC (tec protein tyrosine kinase)
Homo sapiens, KEA3, PTMsigDB library

Content: substrates from PTMsigDB

Substrates (6):
- BMX (BMX non-receptor tyrosine kinase)
- BTK (Bruton tyrosine kinase)
- FGF2 (fibroblast growth factor 2)
- ITK (IL2 inducible T cell kinase)
- PTPN18 (protein tyrosine phosphatase non-receptor type 18)
- TEC (tec protein tyrosine kinase)
